Organism: Homo sapiens
Source: Harmonizome dataset Pathway Commons Protein-Protein Interactions
Set type: interacting protein
Association: protein-protein associations from low-throughput or high-throughput protein-protein interaction data
Measurement: association by data aggregation

Genes (37):
ESR1, UBC, NR3C1, ATF1, CREB1, DDIT3, ETS1, RXRB, UBE2Z, HDAC2, ETS2, TFAP2A, ATF3, SPEN, EGR1, GATA1, UBE2T, BTG2, ATF4, GTF2B, FOSL2, BLZF1, ATF2, EGR2, FOS,
ALX1, GTF3C5, GTF2H2, HAND1, ESR2, CEBPA, NCOA2, E2F3, FOSB, DMTF1, ESRRG, DDX17

Gene list: SRA1
steroid receptor RNA activator 1. Both long non-coding and protein-coding RNAs are transcribed from this gene, and they represent alternatively spliced transcript variants. This gene was initially defined as a non-coding RNA, which is a coactivator for several nuclear receptors (NRs) and is associated with breast cancer. It has now been found that this gene is involved in the regulation of many NR and non-NR activities, including metabolism, adipogenesis and chromatin organization. The long non-coding RNA transcripts interact with a variety of proteins, including the protein encoded by this gene. The encoded protein acts as a transcriptional repressor by binding to the non-coding RNA. [provided by RefSeq, Mar 2012] (NCBI Entrez Gene Database, 10011)
Link: http://www.ncbi.nlm.nih.gov/gene/10011
